negative regulation of stem cell differentiation
Homo sapiens, Harmonizome dataset GO Biological Process Annotations

Any process that stops, prevents or reduces the frequency, rate or extent of stem cell differentiation. (Gene Ontology, GO_2000737)

Link: http://amigo.geneontology.org/amigo/term/GO:2000737
Set type: biological process
Association: gene-biological process associations from curated gene annotations
Measurement: association by literature curation

Genes (39):
BMP5, BMP7, DAB2IP, DACT3, EFNA1, FOXA1, FOXA2, FUZ, H1-8, HES1, HES5, HNF1B, HPN, JAG1, LDLRAD4, MAD2L2, MSTN, N4BP2L2, NKX2-1, NOTCH1, OVOL2, PAX2, PAX8, PBLD, PPP2CA,
PRICKLE1, REST, SDHAF2, SFRP1, SFRP2, SIX4, SMAD7, STRAP, TBX5, TGFBR3, VASN, WNT3A, YAP1, ZFP36L2
